ventral medial thalamic nucleus
Mus musculus, Alliance of Genome Resources curated wild-type expression

Identifier: EMAPA:38077
Parent terms: is a thalamic nucleus
Aspect: anatomical structure

Genes expressed here (13):
- Calb1 (calbindin 1): (TS28, immunohistochemistry) PMID:26183901
- Cbln1 (cerebellin 1 precursor protein): (TS28, RNA in situ) PMID:16930405
- Dmrtb1 (DMRT-like family B with proline-rich C-terminal, 1): (TS26, RNA in situ) PMID:41630050
- Elmo1 (engulfment and cell motility 1): (TS28, RNA in situ) PMID:31521773
- Elmo2 (engulfment and cell motility 2): (TS28, RNA in situ) PMID:31521773
- Epha7 (Eph receptor A7): (TS27, immunohistochemistry) PMID:10640695
- Lhx9 (LIM homeobox protein 9): (TS27, RNA in situ) PMID:11306624
- Lingo1 (leucine rich repeat and Ig domain containing 1): (TS27, immunohistochemistry) PMID:18186492; (TS28, immunohistochemistry) PMID:18186492; 1 more
- Med1 (mediator complex subunit 1): (TS28, RNA in situ) PMID:12270043
- Neurog2 (neurogenin 2): (TS24, RNA in situ) PMID:11306624
- Rora (RAR-related orphan receptor alpha): (TS28, immunohistochemistry) PMID:14966198; (TS28, RNA in situ) PMID:14966198
- Rorb (RAR-related orphan receptor beta): (TS28, RNA in situ) PMID:14966198
- Serpinb6a (serine (or cysteine) peptidase inhibitor, clade B, member 6a): (TS27, RNA in situ) PMID:9875564
